Transcription factor: OTX1 (orthodenticle homeobox 1)
Species: Homo sapiens
Database: ChEA3 tissue library, retina
Content: genes co-expressed with the factor in samples of this tissue

Co-expressed genes (300):
BOC, SPINT1, ALDH1A1, MUC1, DSC3, DSP, ESRP1, ERICH5, RBM38, CYP1B1, DSC2, PERP, GPC4, CPAMD8, SCNN1A, CHST15, LYPD3, GPR87, PTGFRN, ANGPTL7, SACK1B, LAD1, GJB2, TACSTD2, NTN1,
CLCA2, DMRTA2, KRT12, PPL, MYOC, IL1RN, KLF5, FOXE3, CCL21, TSPAN1, KRT5, COL17A1, UPK1B, IL20RB, GALNT3, MUC21, MMP10, ADH7, KRT24, S100A2, FGFR3, HCAR2, UPK3BL1, CALML3, APOD,
TMEM273, LGALS7, GJB6, AQP5, KERA, TGFBR3, ST14, IGHV4-55, CHI3L2, CRYBA1, CLCA4, ARL4A, SYT8, EVPL, CRYBB2, KIAA0040, CRYGS, DSG1, CRYBA2, BFSP1, IGHV1-58, PLA2G2A, EMILIN2, FAM3D, CFB,
GJA3, KRT13, KRT3, CRYBA4, SCEL, APOBEC3A, AQP7P5, CRYBB3, MIP, CEACAM6, RBMS1, S100A14, CTSZ, GJA8, CRYGA, CHI3L1, ETNPPL, FOXC1, CAPNS2, MLANA, PLD1, AEBP1, SLC34A2, HCAR3, CASP7,
OPTC, CXCL17, BFSP2, CRYBB1, RIPK4, ALDH3A1, CDC42BPG, CSTA, TGFB3, TMPRSS11D, WBP1L, F11R, B3GNT3, CLDN8, GPHB5, SLCO3A1, TSPAN12, RP11-544M22.13, LAPTM4A, SERPING1, RBM24, SLC43A1, SLURP1, ZNF185, ATP6V1C2,
ZFAND3, CEACAM5, SOX1, TMBIM1, GJB5, EHF, ITGB6, ASCC2, PRRX1, EPS8L1, CNOT12, EFNA5, CALML5, ADRA2A, RHOU, FAM110C, C1orf116, DSG3, PTK6, HPGD, GPR15LG, FGFR2, MMP3, TMEM114, VIT,
TC2N, IVL, RIN2, TNS4, TP63, TGM1, VGLL1, PTP4A1, CRYGD, FAM20A, GJA1, MAL2, LCTL, C1RL, RARRES1, LYVE1, FOXP4, RBBP8NL, S100A9, PLEKHG3, AL031664.1, HCG22, MYH11, A4GALT, CHST11,
KRT14, UGP2, MPZL2, CRYGB, PTPN6, LMX1B, LGSN, SLC35C1, LIM2, EFNA4, MYD88, ELF3, SAA1, MARCO, MAGT1, EPS8L2, ANKS6, TRAV28, ATP6V0E1, FGFBP1, VAMP8, BHLHE40, ANTXR1, ITPKB, FUCA1,
ITPR1, TMEM100, CRACDL, LGALS7B, MSMB, BTBD16, DUOXA1, RAET1L, TMEM64, COMP, LDLRAP1, F5, C6orf89, ATP2A2, OVOL1, PCDH7, ABL1, AOC2, LEPROT, LAMB2, COL21A1, KRTDAP, VAMP3, KRT15, SLC9A1,
ELF1, ETS2, GNA15, PRX, GMDS, XDH, SERPINB3, SMIM2, CAMP, TRIM29, P2RY14, SLC13A4, SLC6A14, FABP5P7, RP11-380D15.2, PITX2, AQP3, CMPK1, KRT4, SLPI, RAB28P3, ZNF750, ANP32BP2, IGHV3-65, LY6D,
ERBB2, CRNN, TMPRSS4, AOC3, SPRR2E, ITPRIP, MAP3K6, LENEP, TRBJ1-4, CSF3, AL365273.1, CTDSPL, SSH3, CFH, ALOX15B, AC007742.3, ELOCP26, SPRR3, SLC12A4, CERS2, FABP5, PMP22, KRT17, MAN2B1, RP11-483E23.5,
KRT16, MARK2, KRT19, WNT4, OVOL2, HSD11B1, RP11-96J19.1, PRYP4, SLK, CRCT1, KLK12, RP11-597M17.2, PLVAP, SPRR1A, PPIB, SPRR2A, SPSB1, CD82, SPRR1B, SLC4A11, MAFB, SHB, KRT6A, MT1CP, NOD1
